Relations of Homo sapiens ZNF569 in curated interaction databases, through Pathway Commons

ZNF569 interacts with CBX5 (IntAct/BioGRID) [PMID 20562864]; CDC37 (IntAct) [PMID 22939624]; CUL3 (BioGRID) [PMID 35563538]; DDX39A (BioGRID) [PMID 32393512]; KRT31 (IntAct/BioGRID) [PMID 25416956, 32296183]; KRT40 (IntAct/BioGRID) [PMID 25416956]; LMNA (BioGRID) [PMID 24623722]; RHOU (BioGRID) [PMID 26598620]; STK24 (BioGRID) [PMID 35271311]; STK38L (IntAct) [PMID 30108113]; TH (IntAct/BioGRID) [PMID 32296183]; ZRANB1 (BioGRID) [PMID 35944360].